IHH-4
Homo sapiens, Harmonizome dataset COSMIC Cell Line Gene Mutation Profiles

cell line derived from -666 (Catalogue of Somatic Mutations In Cancer)

Set type: cell line
Association: gene-cell line associations by mutation of gene in cell line
Measurement: gene mutation by data aggregation

Genes (654):
ABCA13, ABCA4, ABCA7, ABCA8, ABCA9, ABCG5, ABI3BP, ACCSL, ACD, ACLY, ACO1, ACOT2, ADA, ADAM2, ADAM32, ADAMDEC1, ADAMTS17, ADAMTSL1, ADCY8, AFG3L2, AGA, AGO3, AGTR1, AHNAK2, AKAP9,
AKT1, ALMS1, ALOX12, ALOX15B, ALPK3, AMOTL2, ANKAR, ANKRD26, ANKRD36, ANKRD53, ANO7, AOC3, AP4S1, APEX2, ARFGEF3, ARHGAP21, ARHGAP26, ARHGAP4, ARMC8, ARMCX4, ARSH, ART4, ARVCF, ASPH, ASPHD1,
ASPM, ASTN1, ASTN2, ASXL1, ASXL3, ATAD2, ATAD5, ATG13, ATG2A, ATP10B, ATP13A2, ATP8B4, ATP9B, B4GALNT4, BAZ1A, BAZ1B, BAZ2B, BCLAF1, BDP1, BICD2, BLM, BLTP1, BNC1, BRAF, BRD8,
BRICD5, BRPF3, C1QTNF3, C1QTNF9B, C7, C8G, CABIN1, CABP7, CAPN1, CAPN5, CAPSL, CARMIL1, CATSPERG, CAVIN2, CCDC125, CCDC149, CCDC18, CCDC74A, CCDC78, CCDC80, CCDC97, CD300LF, CD36, CDH15, CDHR5,
CDK3, CDYL, CEACAM6, CEL, CENPE, CEP295, CEP350, CEP78, CES1, CFAP46, CFAP65, CHD5, CHGB, CHID1, CHMP4B, CHRM3, CHRNE, CHST12, CLEC16A, CLEC18A, CLPTM1L, CMTR2, CNGA3, CNKSR2, CNTN5,
CNTNAP3, COL4A2, COL6A5, COL9A2, COLEC12, COPA, CPAP, CPLX1, CPNE5, CPNE8, CR1, CRADD, CREBBP, CRYGS, CSMD1, CSMD2, CSMD3, CTNND2, CUBN, CYLD, CYP2D6, DAB2, DBNDD2, DDX5, DENND2B,
DEPDC5, DES, DGKQ, DHX29, DIDO1, DLG2, DMXL2, DNAH1, DNAH11, DNAH8, DNAH9, DOCK11, DOCK7, DOCK8, DOLK, DPY19L4, DRAM1, DRC8, DSCAM, DSG2, DUOX1, DUOX2, DUS2, DUSP18, DUSP29,
DYDC2, DYNC1I1, ECH1, ECHS1, ELMO3, ELN, ENPEP, EP300, EPHA1, EPN3, ERBB4, EVI2B, EXOC4, EXPH5, F5, FAM110C, FAM111B, FAM13C, FBLN1, FCRL4, FCRL5, FER, FLYWCH2, FMO5, FMOD,
FNBP1, FNBP1L, FNIP2, FPR2, FREM1, FRG2, FTMT, G6PC2, GAA, GABPB2, GART, GASK1B, GDF6, GJB4, GMPPB, GORASP2, GREB1L, GRHL1, GRIA4, GRIK5, GRIN2D, GSDMC, GTF3C1, GTF3C2, GTPBP4,
GUK1, HDAC9, HELZ, HERC1, HEY1, HHIP, HHIPL1, HHIPL2, HIVEP3, HJURP, HLA-C, HMCN1, HMGCS1, HMMR, HNRNPR, HOXD9, HP, HTR2B, IDH3G, IKBKE, IL10, IL1RAP, INCENP, INO80E, ITGA7,
ITGB4, ITPKB, ITPR1, JAKMIP2, JPH4, KAZN, KBTBD4, KCNH6, KCNN3, KCNT2, KCTD10, KDM4B, KDM5D, KIAA0930, KIAA1191, KIAA1549, KIAA1671, KIF1A, KLHL29, KLHL33, KLHL9, KPNB1, KREMEN2, KRT74, KRTAP10-3,
KRTAP4-7, KRTAP4-9, LAMA1, LAMB4, LAMC3, LAMP3, LARP1, LARP6, LCN2, LGR6, LILRA3, LILRB5, LIMA1, LIN54, LMOD1, LMTK2, LNX1, LPAR5, LRP1, LRP6, LRRFIP1, LRRK2, LZTR1, MAGEC2, MAGEC3,
MANBA, MANSC4, MAP1A, MAP4, MAPK8IP3, MARCHF7, MATCAP2, MBD5, MBD6, MBNL2, MCTP2, MCU, MDGA1, MDN1, MED13, MEGF6, MGA, MGAM, MIB2, MLYCD, MMP15, MPI, MS4A4A, MS4A6A, MST1,
MTUS2, MUC13, MUC16, MUC2, MUC4, MUC5AC, MUC5B, MUC6, MYH6, MYLK3, MYO15A, MYO18A, MYO3A, MYORG, NAALADL1, NAV2, NAXE, NBEA, NBPF10, NDUFAF2, NFKB2, NFKBIZ, NHLRC3, NIBAN3, NLRP10,
NLRP5, NLRP8, NLRP9, NLRX1, NMT2, NOC3L, NOD2, NOL8, NOMO1, NOTCH2, NOX5, NPDC1, NPR3, NPTN, NRIP1, NSDHL, NTF3, NUCB1, NUDT15, NUMA1, NUP153, NUTM2F, NWD1, NYAP2, OGDHL,
OMD, OR10A6, OR1E1, OR2AG2, OR2L1P, OR4D11, OR52J3, OR5AK2, OR5D18, OR8H1, OR8J1, ORC5, OSMR, OTUD4, PAICS, PCDH15, PCDH20, PCDHA5, PCDHA8, PCDHB12, PCNX2, PDCD11, PDIA2, PDPR, PECR,
PER1, PFKFB3, PGAP6, PHF2, PHF21A, PHF3, PHRF1, PIGW, PITPNM3, PKD2, PKHD1L1, PLA2G12A, PLA2G3, PLA2G4C, PLAGL2, PLVAP, PLXNA4, PLXNB2, POLD1, POLR1B, POR, PPL, PPP1R10, PPP1R9A, PPP2R2D,
PPP2R3A, PPP5C, PRAMEF1, PRDM11, PRODH2, PROM2, PRR14L, PRRT2, PRSS38, PSMB10, PSMD8, PSME4, PSTPIP1, PTAFR, PTCH1, PTPN2, PXYLP1, R3HDM1, RABEPK, RAC1, RAI1, RAPGEF4, RAPGEFL1, RASD2, RASEF,
RAX2, RBM12B, RBM41, RBM44, RBM46, RBSN, RCC1, REEP1, RGL1, RHOBTB1, RIF1, RNF10, RNF144A, RNF148, RNLS, ROBO2, RPE, RPL12, RPS23, RPS6KL1, RPTOR, RRAGD, RRM1, RRP12, RSF1,
RWDD2B, SAAL1, SACS, SAMSN1, SATB1, SBF1, SCCPDH, SCN7A, SDK1, SDK2, SECISBP2L, SEMA3D, SERINC4, SERPINB6, SERPINF1, SGSM2, SHH, SIAH3, SIDT1, SIGLEC1, SIGLEC11, SIGLEC7, SIGLEC8, SKI, SLC10A1,
SLC12A4, SLC15A5, SLC17A1, SLC22A5, SLC23A1, SLC25A32, SLC25A44, SLC25A51, SLC26A2, SLC27A3, SLC29A4, SLC35E2B, SLC39A3, SLC3A1, SLC44A5, SLC45A3, SLC4A5, SLC75A1, SLC9A2, SLFN12, SLFN12L, SMARCA4, SMARCC1, SMCP, SMCR8,
SMIM11, SMUG1, SNAPC4, SNTA1, SNX4, SOCS4, SORCS2, SOX17, SOX5, SPAG17, SPATA31F1, SPATC1, SPC24, SPEN, SPINK5, SPTLC3, SRCAP, SRRT, SSTR1, STAB2, STARD13, STIL, STK11IP, STK32A, SUMO2,
SVIL, SYNE1, SYNE2, TAF5L, TAOK3, TBC1D30, TBC1D4, TBC1D8, TBL3, TCF7, TCHH, TDRD1, TEKT4, THAP12, THAP6, THOC6, THSD1, TIAM1, TKTL1, TLR1, TMEM198, TMEM39B, TMEM62, TMEM89, TMF1,
TMPRSS5, TNC, TNFAIP6, TNFRSF6B, TNIK, TNK2, TNPO1, TNRC6C, TPX2, TRAPPC10, TRDN, TREX1, TRIO, TRIOBP, TRPC1, TSEN2, TTC21B, TTC7B, TTN, TUBA3C, TUBE1, TUBGCP3, TULP4, TUT7, TVP23C,
UBXN7, UEVLD, UGT2B11, UNC13C, UNC80, USH1G, USP3, USP44, USP6, UTP20, VAV3, VSIG10L, VWA5B2, WDFY4, WDPCP, WDR33, WDR62, WDR70, WNK2, WNT2B, WWC1, XIRP2, XPOT, YY2, ZBTB48,
ZCCHC7, ZDHHC16, ZDHHC20, ZMIZ1, ZNF20, ZNF205, ZNF236, ZNF280A, ZNF281, ZNF318, ZNF354A, ZNF417, ZNF418, ZNF536, ZNF559, ZNF600, ZNF69, ZNF777, ZNF780B, ZNF781, ZNF783, ZNF784, ZNF790, ZNF816, ZNF891,
ZNF91, ZNF99, ZSCAN10, ZSWIM8
